Organism: Homo sapiens
Source: Rat Genome Database disease ontology annotations
Evidence codes: IAGP association of genotype and phenotype

Genes annotated directly (1):
- RFXAP (regulatory factor X associated protein): IAGP from ClinVar; IAGP from OMIM; IAGP from ClinVar PMID:20197681; 2 more

Disease: MHC CLASS II DEFICIENCY 4
This disease is an autosomal recessive immunodeficiency characterized by the onset of recurrent, persistent infections from birth, resulting in failure to thrive. Infectious agents include bacteria, viruses, fungi, and protozoa, usually affecting the respiratory and gastrointestinal tract. Laboratory studies show decreased CD4+ T cells, hypogammaglobulinemia, an inverted CD4:CD8 ratio, and absence of MHC type II antigens (HLA-DR, -DQ, and DP) on the surface of antigen-presenting cells.
Identifier: DOID:9006674
Synonyms: BARE LYMPHOCYTE SYNDROME, TYPE II, COMPLEMENTATION GROUP D; MHC2D4
Parent terms: is a MHC class II deficiency
